GO term: methylmalonyl-CoA epimerase activity
Species: Pseudomonas aeruginosa PAO1
Database: Gene Ontology annotations
Description: Catalysis of the reaction: (R)-methylmalonyl-CoA = (S)-methylmalonyl-CoA.
Identifier: GO:0004493
Parent terms: is a racemase and epimerase activity
Aspect: molecular function
Evidence codes: IBA biological aspect of ancestor

Genes annotated directly (1):
- PA3389 (ring-cleaving dioxygenase): enables, IBA
